Organism: Homo sapiens
Source: CellMarker 2.0
Tissue: Seminal plasma
Condition: normal

Marker genes (1):
- Transferrin: experiment (PMID 2112555)

Cell type: Sertoli cell, Seminal plasma
Cell Ontology: CL:0000216
Papers: Transferrin in seminal plasma and in serum of men: its correlation with sperm quality and hormonal status. Human reproduction (Oxford, England) 1990 (PMID 2112555)
